mRNA capping enzyme complex
Drosophila melanogaster, Gene Ontology annotations

A protein complex that consists of an RNA 5' triphosphatase and a guanyl transferase (Cet1p and Ceg1p in S. cerevisiae; Pct1 and Ceg1 in S. pombe) and is involved in mRNA capping.

Identifier: GO:0031533
Parent terms: is a nuclear protein-containing complex
Aspect: cellular component
Evidence codes: IBA biological aspect of ancestor; IEA electronic annotation

Genes annotated directly (1):
- CG13807 (uncharacterized protein): part of, IEA; IBA
